# ethmoid sinus

Organism: Mus musculus
Source: Alliance of Genome Resources curated wild-type expression
Aspect: anatomical structure

Genes expressed here (1):
- Evc2 (EvC ciliary complex subunit 2): (TS28, immunohistochemistry) PMID:27164562

Identifier: EMAPA:36876
Parent terms: is a paranasal sinus
